Relations of Homo sapiens PAM in MSigDB transcription factor motif sets, through Pathway Commons

PAM has its expression controlled by AR; FOXO4; LEF1; MYOD1; REPIN1; TCF4.